Organism: Rattus norvegicus
Source: miEAA, GO Annotations indirect mature

microRNAs (1):
rno-miR-107-3p

microRNA set: intrinsic apoptotic signaling pathway in response to hydrogen peroxide (GO:0036481)
